Neuroepithelial receptor (NR)
Therapeutic Target Database, clinical trial target



Drugs by highest clinical status
Phase 3: PH-80 (modulator)
